Organism: Homo sapiens
Source: SignatureDB (Staudt laboratory)

Genes (1007):
- ABCC1
- ABCE1
- ABCF2
- ACTL8
- ADAM15
- ADAR
- ADCK2
- ADCY3
- ADSS2
- AFF3
- AFMID
- AGAP1
- AGAP10P
- AGAP11
- AGAP9
- AGMAT
- AHSA1
- AIFM2
- AKAP13
- AKT1
- AKT1S1
- ALDH1B1
- ALKBH4
- AMD1
- AMPD2
- ANKK1
- ANKLE1
- ANKRD13D
- ANKRD36
- ANKRD40
- AP1B1
- AP1S1
- AP1S3
- APBB1IP
- APH1A
- APOL1
- APOL2
- APPL1
- ARFGAP2
- ARID3A
- ARID5A
- ARIH2
- BMAL2
- ASCC3
- ASPHD2
- ASPSCR1
- ASS1
- ASXL2
- ATAD3A
- ATAD3B
- ATF6B
- ATF7IP2
- ATM
- ATP10D
- ATP1A4
- ATP5MC1
- ATP5MC1P5
- ATP6V0E2
- ATRX
- ATXN7
- AUP1
- B4GALT1
- BATF3
- BBC3
- BCL11A
- BCL2L1
- BCR
- BDP1
- BMS1P1
- BOLA2
- BOP1
- BRAT1
- BRD2
- BRD3
- BRI3BP
- BRIX1
- BST2
- BTBD7
- TWNK
- EMSY
- NKAPD1
- RESF1
- HECTD4
- ANP32A-IT1
- TSR3
- VPS35L
- FAAP100
- TIMM21
- MFSD12
- C19orf47
- ADM5
- COA7
- C1QBP
- ADISSP
- SLX4IP
- C20orf96
- SLX9
- RUNX1-IT1
- C2orf69
- C5orf24
- C6orf132
- SND1-IT1
- C8orf33
- C8ORF60
- ERCC6L2
- SPATA31G1
- SAPCD2
- RABL6
- CABIN1
- CACNA1D
- CAD
- CAMK2D
- CAMKK2
- KNL1
- CBFB
- ZNG1E
- CBX1
- CBX6
- CCDC125
- CCDC137
- CCDC142
- MIX23
- CCDC59
- GPATCH11
- CCDC85B
- CCDC86
- CCDC88B
- CCDC88C
- CCL17
- CCL5
- CCND2
- CCNK
- CCR10
- CCRL2
- CD200
- CD320
- POLR1G
- CD83
- CD84
- CDC25A
- CDC42EP5
- CEBPA
- CNTRL
- CEP135
- CEP192
- CEP68
- CEP72
- CFL1
- COA4
- CHD3
- CHDH
- CHM
- CHML
- CHPF2
- CHRNA5
- CHST10
- UTP4
- CISH
- CLCN7
- CLIP1
- CLN3
- CLN6
- CLNS1A
- CLSPN
- CNOT4
- CNOT6L
- CNR2
- CRCP
- CRTC1
- CSK
- CSPP1
- CSRP1
- CT45A5
- CTNNB1
- CTSC
- CTSZ
- CTU1
- CTU2
- CYB561
- CYCS
- CYSLTR1
- DAGLB
- DBF4B
- DCAF10
- DCAF4
- DCAF7
- DCBLD1
- DDHD1
- DDOST
- DDR1
- DDX17
- DDX21
- DDX24
- DDX31
- DDX54
- DDX56
- DDX60
- DGAT2
- DGKZ
- DHX33
- DHX37
- DIAPH1
- DICER1
- UTP25
- DIP2B
- DKC1
- DLST
- DLX1
- DNAJB11
- DNAJB14
- DNAJC21
- DOCK8
- DOHH
- DOK1
- DOK3
- MUCL3
- DPH2
- DPP9
- DRD4
- DUS3L
- DUSP6
- DUT
- DUX4
- DUXAP10
- DVL1
- E2F4
- ECE1
- ECE2
- EDC4
- EEF1D
- CRACR2A
- EFEMP1
- EFEMP2
- MICU3
- EGR2
- EHMT2
- EIF1AX
- EIF2AK2
- EIF2AK4
- EIF2S1
- EIF3A
- EIF3B
- EIF4A1
- EIF4G1
- EIF5A
- EIF5AL1
- ELMOD1
- EMD
- EML4
- ENDOU
- EP300
- EP400
- EPB41
- EPHA4
- EPHB1
- SELENOI
- ERC1
- ERCC4
- ERI3
- ERP44
- ESF1
- EVI2B
- EVL
- EXOSC6
- FADD
- FAM120A
- FAM169A
- FAM171B
- FAM181B
- FAM3A
- CYRIB
- MIGA1
- TSLIG3A
- FAP
- FASN
- FBXL18
- FCER2
- FDXACB1
- FERMT1
- FGD2
- FGD3
- FJX1
- FKBP10
- FKBP11
- FKBP14
- FKBP15
- FKBP4
- FKRP
- FLAD1
- FLJ23867
- FLNA
- FLOT1
- FN1
- FNDC3B
- FNIP1
- FOXD4L4
- FOXK1
- FOXN2
- FOXQ1
- FOXRED1
- FRMPD2
- FRYL
- FSCN1
- FSD1
- FXR2
- G3BP1
- GABPB2
- GANAB
- GAPVD1
- GAR1
- GBP1
- GBP5
- GDAP1
- GEMIN4
- GEMIN5
- GGT1
- GGT3P
- GGT8P
- GGTLC2
- GIGYF2
- GINS4
- GIPC1
- GJB2
- GLTP
- NOP53
- GNA11
- GNAI2
- GNB1
- GNB2
- GNL3L
- GOLGA6L5P
- GOLGA6L9
- GPATCH4
- GPI
- GPR135
- GPR153
- GPR183
- GRAMD1A
- GRAP
- GRPEL1
- GSTCD
- GSTM1
- GSTM2
- GSTM5
- GTF2H3
- GTPBP4
- MTG2
- GTPBP6
- GUSBP3
- HBEGF
- HCFC1
- HCN2
- VPS37A
- HDAC10
- HDGF
- HEATR3
- HELB
- HERC2
- HES6
- HES7
- HLF
- HM13
- JPT2
- HOMER2
- HS2ST1
- HSP90AA1
- HSP90AA2P
- HSP90AA4P
- HSP90AB1
- HSP90B1
- HSPA5
- HSPA8
- HSPD1
- HSPD1P6
- HYAL2
- IBTK
- ICA1L
- IDH3A
- IDI2
- IFI35
- IFI44
- IFI44L
- IFIT1
- IFIT3
- IFIT5
- IFNAR2
- IFRD2
- IGF2BP3
- IGF2R
- IGHMBP2
- IKZF1
- IKZF2
- IL12A
- IL15RA
- IL27RA
- IL6R
- IMPDH1
- INO80B
- INPPL1
- INTS6
- IPO4
- IRAK1
- IRF3
- IRF4
- IRF7
- ISG20L2
- ISOC2
- ITPRIPL2
- ITSN2
- JRK
- JUNB
- KANK1
- KANK2
- KCNAB2
- KCNC4
- KCNMA1
- KCTD1
- KCTD12
- KCTD17
- KCTD20
- KHSRP
- PUM3
- EMC1
- EFCAB14
- MTCL2
- KIAA0930
- BLTP1
- KIAA1652
- KLC3
- KLF12
- KLF16
- KLHDC4
- KLHL22
- KLHL23
- KLRA1P
- KMO
- KPNB1
- KRAS
- KRR1
- KRT18P42
- KRTAP7-1
- KYNU
- L3MBTL2
- LAMP3
- LARP1
- LARP1B
- LARP4
- LARS1
- LAS1L
- LAT2
- LAX1
- LBX1
- LCLAT1
- LDLR
- LEPROT
- LGALS9
- LIG3
- LINS1
- LNPEP
- LOC100133039
- LOC100133299
- LOC100272216
- LOC142937
- LOC158863
- LOC25845
- LOC286467
- LOC346329
- LOC388796
- LOC400590
- LOC400931
- LOC401127
- LOC407835
- LOC439949
- LOC613126
- LOC641298
- LOC645332
- LOC646652
- OTOAP1
- LOC728931
- LOC729088
- LOC90784
- LPP
- LRP8
- LRRC37A4P
- LRRC45
- LRRC58
- LRRC8A
- LRRFIP1
- LSG1
- LSM11
- LSM12
- LTA
- LYAR
- LYPLA2
- LYPLA2P1
- LZTR1
- MACC1
- MAF1
- MAFK
- MAK16
- MALAT1
- MAN2B1
- MANEAL
- MAP2K2
- MAP7D1
- MAPK12
- MAPK13
- MAPKAP1
- MAPKAPK3
- MARK2
- MAT2A
- MATR3
- MAU2
- MBD3
- MBNL1
- MC4R
- MCM3AP-AS1
- MCM8
- MDM2
- MED1
- MED22
- NTMT1
- MFNG
- MFSD2A
- MGA
- MGAT1
- MGC10814
- MGC2752
- MIB1
- MICALL1
- MIR17HG
- MLKL
- MLLT1
- MLLT10
- MMACHC
- MOB3C
- MPHOSPH8
- MRPL12
- MRPS17
- MRPS2
- MRTO4
- MTAP
- MTHFR
- MTPAP
- MTPN
- MVK
- MX2
- MYADML2
- MYBBP1A
- MYC
- MYO1C
- MZB1
- MZT2A
- N4BP2
- NAA16
- NAT10
- NBEAL1
- NUCLEOLIN
- NCOA3
- CYTOR
- LINC00260
- OLMALINC
- NDST4
- NSMF
- NEXN
- NF2
- NFE2L2
- NFKBIB
- NIP7
- NLN
- NOB1
- NOC2L
- NOL6
- NOL8
- NOLC1
- NOP14
- NOP16
- NOP56
- NR1D1
- NR2F6
- NTHL1
- NUCKS1
- NUFIP1
- NUP210
- NUP58
- OAS2
- ODC1
- ORAI2
- ORM1
- ORM2
- OS9
- OSBPL8
- OTUD4
- OTUD7A
- OXSR1
- PA2G4
- PABPN1
- PANK2
- PARP14
- PCM1
- PCNT
- PDCD11
- PDCD2L
- PDCD7
- PDE7A
- PDIA5
- PDLIM5
- PDPR
- PDZD7
- PES1
- PFAS
- PFDN1
- PFDN6
- PGAM5
- PGM2L1
- PHACTR4
- JADE2
- PHF2
- PHF6
- PHF8
- PHLDA3
- PI4KAP2
- PIF1
- PIGL
- PIGW
- PIK3C2A
- PITX1
- PKD2
- PKMYT1
- PKN2
- PLEKHB2
- PLGLB1
- PM20D2
- PML
- PMM2
- PNO1
- PNP
- PNPO
- PNPT1
- PODXL2
- POLD2
- POLE
- POLM
- POLR1A
- POLR3A
- POLR3E
- POLR3H
- POM121C
- POM121L8P
- POP1
- POTED
- POTEF
- POU2F2
- POU5F1
- PPAN
- PPARGC1B
- PPAT
- PPHLN1
- PPIB
- PPIF
- PPM1F
- PPP1R14B
- PPP5C
- PPRC1
- PPTC7
- SLC66A2
- PRDM13
- PRDX1
- PRELID2
- PRKAB2
- PRKAR1B
- PRKDC
- PRMT5
- PRNP
- PRPF19
- PRPF4
- INAFM1
- PRR5
- PRRC2C
- PRRG4
- PSMD11
- PSMD13
- PSMD2
- PTGES2
- PTGES3
- PTGIR
- PTMA
- PTP4A2
- HACD3
- HACD2
- PTPN7
- PTPRE
- PTPRT
- PUS1
- PUS7
- PWP2
- RAB11FIP2
- RAB31
- RABEP2
- RABGAP1
- RAD23A
- RAD50
- RALGDS
- RANGAP1
- RAPH1
- RASA2
- RASAL2
- RASL10A
- RBM27
- RBM42
- RBMXL1
- RC3H1
- RCAN3
- RCC2
- RDH13
- REL
- RELL2
- RFT1
- RFWD3
- RGL1
- RGPD4
- RGS14
- RGS16
- RGS19
- RHBDD3
- RHOF
- RIOK1
- RNF125
- RNF213
- RNF216
- RNF216P1
- RNPS1
- RPF2
- RPF2P1
- RPL23
- RPL37
- RPL7L1
- RPP25
- RPS28
- RPS6KA4
- RRP1
- RRP12
- RRP7A
- RRP7BP
- RRS1
- DDI2
- RSF1
- RSL1D1
- RXRA
- SAMD1
- SAMSN1
- SAP25
- SBNO1
- SBNO2
- SCAMP1
- SCARB1
- SCLY
- SCMH1
- SCRIB
- SCYL1
- SDCCAG8
- SEC24C
- SEMA4C
- SENP3
- SEPTIN1
- SERBP1
- SET
- SETD1A
- SETD5
- SETD6
- SF1
- SF3B3
- SF3B4
- SFXN4
- SGTA
- SH2B1
- SH2D5
- SH3BP2
- SHPRH
- SHROOM1
- SIAE
- SIGLEC10
- SIRPA
- SIRT6
- SLAMF6
- SLC15A3
- SLC16A1
- SLC16A4
- SLC16A6
- SLC16A7
- SLC16A9
- SLC17A9
- SLC19A1
- SLC1A5
- SLC20A1
- SLC22A9
- SLC25A13
- SLC27A4
- SLC30A4
- SLC31A1
- SLC35A3
- SLC35E1
- SLC35E4
- SLC37A3
- SLC38A5
- SLC39A14
- SLC43A2
- SLC43A3
- SLC4A7
- SLC5A3
- SLC5A6
- SLC7A5
- SMA4
- SMAD1
- SMARCA4
- SMARCC1
- SMCHD1
- SMG1
- SMPD3
- SMPD4
- SMPDL3B
- SMYD4
- SMYD5
- SNAPC4
- SNHG7
- SNRK
- SNRNP70
- SNRPB
- SNX27
- SNX29
- SNX7
- SOCS3
- CAPN15
- SORD
- SOX12
- SOX2
- SPATA13
- SPDYE2
- SPDYE2B
- SPDYE3
- SPR
- SPTLC2
- SREBF1
- SRFBP1
- SRM
- SRP72
- SRRM1
- SRSF4
- SRSF7
- SSBP4
- SSTR2
- STAC3
- STAG2
- STAT1
- STIP1
- STK11
- STK35
- STK38L
- STOM
- STT3B
- SUPT16H
- SURF6
- SYNCRIP
- SYNE2
- SYNGR2
- TACC1
- TAF3
- TARP
- TARS2
- TBC1D17
- TCOF1
- TEAD1
- TFPI2
- TGFB3
- TGFBRAP1
- THADA
- THRAP3
- TIMM8A
- TLE4
- TLR7
- TLR9
- TM9SF2
- TMC6
- TMC8
- TMEM109
- TMEM158
- TMEM161A
- TMEM192
- TMEM223
- TMEM44
- TMTC3
- TNF
- TNFRSF10A
- TNFRSF14
- TNFSF14
- TNIP2
- TNPO1
- TNPO2
- TNRC6B
- TOMM40
- TONSL
- TP53
- TP53I13
- TPR
- TPRN
- TRAP1
- TRIM14
- TRIM25
- TRIM28
- TRIM43B
- TRMT61A
- TRNT1
- TSC22D4
- TSEN54
- TSPAN33
- TSR1
- TSR2
- TTBK2
- TTC3
- TTF2
- TTN
- TUT1
- POLR1F
- TXLNA
- TXLNG
- TXN
- TYMP
- TYSND1
- TYW1B
- UBA6
- UBE2G2
- UBE2J2
- UBE3A
- UBL4A
- UBOX5
- UBR2
- UBTF
- UBXN7
- UHMK1
- UNC93B1
- UNKL
- URB2
- USE1
- USP13
- USP18
- USP41P
- UTP14A
- UTP15
- UTP20
- VASH2
- VASP
- VGLL4
- VHL
- RCC1L
- BUD23
- WDR1
- WDR12
- WDR3
- WDR4
- WDR43
- WDR46
- WDR5
- CFAP57
- WDR74
- WDR77
- WHAMM
- WHAMMP3
- NSD3
- WNT6
- XAF1
- XRCC5
- YLPM1
- YY1
- ZBTB38
- ZBTB43
- ZBTB7A
- ZBTB8A
- ZCCHC17
- ZDHHC14
- ZFP91
- ZMYM2
- ZMYND8
- ZNF217
- ZNF22
- ZNF281
- ZNF37A
- ZNF467
- ZNF485
- ZNF507
- ZNF546
- ZNF551
- ZNF562
- ZNF593
- ZNF644
- ZNF654
- ZNF689
- ZNF696
- ZNF714
- ZNF74
- ZNF773
- ZNF783
- ZNF787
- ZNF800
- ZNF827
- ZNF91
- ZNRF3
- ZXDC

Gene set: JAK2 UPREGULATED PMBL
